Organism: Homo sapiens
Source: Probes & Drugs

Targets (16):
- GABRA1 (gamma-aminobutyric acid type A receptor subunit alpha1): biochemical pActivity 8.52
- GABRA2 (gamma-aminobutyric acid type A receptor subunit alpha2): biochemical pActivity 8.52
- GABRA3 (gamma-aminobutyric acid type A receptor subunit alpha3): biochemical pActivity 8.52
- GABRA4 (gamma-aminobutyric acid type A receptor subunit alpha4): biochemical pActivity 8.52
- GABRA5 (gamma-aminobutyric acid type A receptor subunit alpha5): biochemical pActivity 8.52
- GABRA6 (gamma-aminobutyric acid type A receptor subunit alpha6): biochemical pActivity 8.52
- GABRB1 (gamma-aminobutyric acid type A receptor subunit beta1): biochemical pActivity 8.52
- GABRB2 (gamma-aminobutyric acid type A receptor subunit beta2): biochemical pActivity 8.52
- GABRB3 (gamma-aminobutyric acid type A receptor subunit beta3): biochemical pActivity 8.52
- GABRD (gamma-aminobutyric acid type A receptor subunit delta): biochemical pActivity 8.52
- GABRE (gamma-aminobutyric acid type A receptor subunit epsilon): biochemical pActivity 8.52
- GABRG1 (gamma-aminobutyric acid type A receptor subunit gamma1): biochemical pActivity 8.52
- GABRG2 (gamma-aminobutyric acid type A receptor subunit gamma2): biochemical pActivity 8.52
- GABRG3 (gamma-aminobutyric acid type A receptor subunit gamma3): biochemical pActivity 8.52
- GABRP (gamma-aminobutyric acid type A receptor subunit pi): biochemical pActivity 8.52
- GABRQ (gamma-aminobutyric acid type A receptor subunit theta): biochemical pActivity 8.52

Compound: PD181440
